Organism: Homo sapiens
Source: Enrichr library ARCHS4 TFs Coexp
Set type: genes whose expression correlates most with the named gene across public RNA-seq samples
Resource: http://amp.pharm.mssm.edu/archs4

Genes (299):
TCAF1P1 TUBB3 SCOC MAGED4 MRPL42 GAS2L3 PTBP2 DAAM1 GABRA3 STMN1 KLHL13 ARID4B OXR1 RP11-802O23.4 LCORL NGRN TMSB15B ARRDC3 MACROH2A2 UBE2N SLCO5A1 DYNLT1 CHD7 ZNF714 CACNA2D1
PCDHB9 CDC37L1 TET1 KIFAP3 SUMO1 NOL4 GSTA4 NUDT10 CALM2 TERF2IP UBE2D1 TIA1 C1orf52 NDUFA5 SKA2 CRB1 EFCAB7 RIMKLB SKP1 RBBP4 EPB41L5 PCDHB2 HAT1 VMA21 SLC35A1
MORN4 WDR48 TUBB2BP1 LRRTM4 E2F6 REEP1 TADA1 DCC CASD1 CSRNP3 FBXO21 MAGED4B RND3 ZNF300 RAB5CP1 ZNF721 MOB4 SLC16A14 OVOL3 C18orf32 ZNF565 RFX3 IFT52 GET1 MAPK10
TMEM35A LRFN5 NUDT21 MAGEH1 CCNC ATXN10 IQCK HDAC2 DTD1 TRO SUMO2 CXADR MYEF2 GNG2 TSG101 TCP10L RP3-391O22.1 UBR1 STAU2 GDAP1 GPR19 CEP57 ZNF133 CAP2 TUBB2A
KLHL9 SRP9 CCDC90B RAB18 SMC3 ACVR2A DPYSL5 SRP14 FNBP1L BTBD10 ELL2P1 MFF STARD3NL NBEA JPT1 DPYSL2 RUFY3 GGNBP1 TUT4 RP11-927P21.8 TRIM36 MSMO1 YOD1 THAP2 SUPT20H
NVL HNRNPDL LRCH2 TMSB15A DPF1 DCTN6 CCT8 KIF3A ZBTB41 ZNF644 RAE1 OGA IGDCC4 MARCKS ZNF404 ELAVL4 MAP2 CTC-338M12.13 FBXO22 ZNF708 CDH2 TPGS2 CEP170 ZNF195 ELAVL2
SBNO1 MAPK8 RTN1 KAT6B DYNC1LI1 NREP VDAC3 ZNF292 NF1P7 PCMT1 ZNF451 SEPTIN7 EXOC5 NOVA1 SPAG16 BLCAP SEC61A2 PAFAH1B3 PJA1 ZNF84 ZNF738 PFN2 RP11-598P20.3 TMTC4 HLTF
LDHAL6CP SANBR THNSL1 FAM117B CIBAR1 PSMC1P7 SEMA6D RO60 PPP2CA KLHL23 ZNF254 ZNF605 MINDY3 RAB1A OBI1 RP11-255H23.5 PIK3R3 SKIDA1 EIF1B ZBED5 CNTNAP2 ZNF791 RCN2 ATAT1 ZNF286B
TSPAN6 SSBP2 CTNNA2 VTA1 MOAP1 ZC4H2 ANKRD46 HACD3 SNRPGP10 MEAF6 UBE2V2 SOX11 ZFP69 RP11-208G20.2 INA KRT39 TTC3 WASF1 SLC6A15 CDK8 C9orf72 TRAM1L1 IFT81 CD200 TRAPPC13
MARCHF5 PRAMENP TUBA1A NECAP1 LYSMD1 PYGO1 NDUFAF4P4 COPS8 ZNF112 FBXO42 WSB1 ZC2HC1A UBE2E3 MAP1B CRMP1 DPH5 ACTR10 RAP1GDS1 PSPHP1 TCEAL7 MARCHF6 RGPD1 PHF6 IP6K2 FEZ1
RP5-1073F15.1 PAIP2 TUBB IGLV8-61 PHIP TUBB2B KRT8P33 TBPL1 KLHL7 HSDL1 ETNK1 APC WDR17 CBX5 SEPTIN14P2 ZNF627 CBX3P3 MAPK1IP1L BRWD1 DDX5 FZD3 SASS6 FSD1L AMN1 STOX2
YWHAQ FXYD6 SLC35A5 MIS12 FAM110B USP11 PGAP1 TAF9B SPIN3 MORF4L1 PKIA BTF3L4 RSPRY1 NCBP2 NAP1L3 AASDHPPT RP11-17M15.2 DLX1 VBP1 MORF4L2 NAE1 ZNF454 BEX4 LRRC49

Gene set: HSF2 human tf ARCHS4 coexpression
